# aryl sulfotransferase activity

Organism: Gallus gallus
Source: Gene Ontology annotations
Aspect: molecular function
Evidence codes: IBA biological aspect of ancestor; IDA direct assay; IEA electronic annotation

Catalysis of the reaction: 3'-phosphoadenosine 5'-phosphosulfate + a phenol = adenosine 3',5'-bisphosphate + an aryl sulfate.

Genes annotated directly (3):
- SULT1B (sulfotransferase family 1B member 1): enables, IBA
- SULT1B1 (sulfotransferase family 1B member 1): enables, IDA PMID:15234270; IBA; IEA
- SULT1E1 (sulfotransferase family 1E member 1): enables, IBA; IEA

Identifier: GO:0004062
Synonyms: aryl sulphotransferase activity
Parent terms: is a sulfotransferase activity
